Organism: Drosophila melanogaster
Source: FlyBase gene groups

Members (8):
AANATL2 AANATL3 AANATL4 AANATL5 AANATL6 AANATL7 AgmNAT speck

Gene group: Arylalkylamine n-acetyltransferases (AANAT)
Identifier: FBgg0001629
Parent terms: subgroup of N-acetyltransferases (NACTT)
